Gene list: GOCC_PROTEIN_DNA_COMPLEX
Species: Mus musculus
Database: MSigDB 2026.2.Mm, GO cellular component
Description: protein-DNA complex
Exact source: GO:0032993

Members (219):
Tgm2, H2bc12, Atf6b, Mphosph8, Nfya, H2al1a, Plrg1, Prkdc, Nfyb, Hp1bp3, Nfyc, H1f8, Lef1, Sp1, Smarcal1, Hesx1, H2al1m, Tonsl, Srcap, Mcm5, Gtf2b, Shprh, Vps72, Recql5, Prpf19,
H2ac1, H2ac11, Brd8, Jund, H2ac15, Morf4l1, Mcm6, Parp1, Rpa1, Kdm1b, Terf2, H1f3, H1f9, Gtf2a1, Rad52, H2al1o, H2ac24, Macroh2a1, Hhex, Rag1, Xpa, Terb1, Chd4, Xrcc6, Hnrnpk,
H2bl1, Tead4, Xrcc5, Tcf3, Rpap2, Irf4, Acd, H2bc1, Slf1, Prim1, Top1, Rpa3, Mcm7, Fos, H4c1, Tnp1, Ruvbl1, H2bc3, Cdc5lrt9, Taf10, Esr2, H2bc14, H2ac22, H1f6, Mrgbp,
H1f5, H1f4, Mcm4, Rad51, H2ac7, Cdc45, Ddit3, Actb, Myzap, Prm1, Sp3, H2ab3, Donson, H2ac25, E2f6, Rprd1a, Glyr1, Terf2ip, Kcnip3, Actl6a, Nupr1, Rag2, H1f0, Kat5, Ep400,
H2ac20, Rpa2, Gins4, H2ac23, H2bc27, Pot1a, H2ab2, Jup, H2ac4, Dmap1, Yeats4, Tnp2, Trex1, Morf4l2, H2ab1, H2ac8, H2ac12, Epc1, Pold3, H2bc21, Kdm5a, Gtf2h3, Hmga2, H2az1, H2ap,
Trrap, Cenpa, Znhit1, Tinf2, Slc5a8, Med1, H2ac6, Pax2, Wdr18, Polr2h, Pola2, Hoxa11, Gins1, H3f4, Terf1, Brf1, Tbx5, Gata1, Pold2, H2al1b, Sphk2, H1f10, Mbtd1, H2ac21, H2al2a,
Sox12, Brf2, H2bc22, Pold1, Mcm3, Pola1, Gins3, Nfe2l2, H2bc9, Eya1, Rprd1b, H3c1, Gins2, Mcm2, Polr2m, Cdc5l, Nkx2-5, Max, H2al1e, Pot1b, Helb, Ep300, H3f3c, St18, H2bc26,
Orc3, Ikzf1, Ten1, H2ac13, Ctc1, H2al1j, H1f2, Tcf7l2, Rprd2, Cdc5lrt8, Bcas2, Prim2, Npm1, H2al1n, Smad3, Ercc3, H1f1, Rbpj, Kat6b, Epc2, Pold4, H2bc18, Ing3, H2az2, Actr6,
Meaf6, H3c13, Ercc5, Kat6a, Suz12, Myog, Macroh2a2, H2ax, H2ac10, Nfe2, Stn1, Ctnnb1, Zbtb17, H2al1k, Ruvbl2, Noc2l, H2aj, H2bw2, Myocd
